Relations of Homo sapiens ABCF3 in curated interaction databases, through Pathway Commons

ABCF3 interacts with ABCF2 (BioGRID) [PMID 26344197]; ACIN1 (IntAct/BioGRID/HPRD) [PMID 16169070]; AKAP9 (BioGRID) [PMID 33961781]; ARL4D (BioGRID) [PMID 33961781]; ASB6 (BioGRID) [PMID 33961781]; ATP6V1B2 (BioGRID) [PMID 22939629, 26344197]; BTLA (BioGRID) [PMID 33961781]; CCDC33 (IntAct/BioGRID) [PMID 25416956, 31515488]; CCNF (BioGRID) [PMID 36114006]; CCT8L2 (BioGRID) [PMID 33961781]; CDC5L (IntAct/BioGRID) [PMID 20467437]; CDH1 (BioGRID) [PMID 25468996]; CDKN1B (BioGRID) [PMID 35831314]; CFTR (IntAct) [PMID 36012204]; CIAO2A (BioGRID) [PMID 33961781]; CIB2 (BioGRID) [PMID 33961781]; CLASRP (BioGRID) [PMID 33961781]; CNOT3 (BioGRID) [PMID 33961781]; CST1 (BioGRID) [PMID 36369321]; CTNNB1 (BioGRID) [PMID 27684187]; D2HGDH (BioGRID) [PMID 33961781]; DCTN1 (BioGRID) [PMID 34079125]; DCTN3 (BioGRID) [PMID 33961781]; DDRGK1 (BioGRID) [PMID 32807901]; DHFR (BioGRID) [PMID 33961781].
ABCF3 interacts with DLEU1 (IntAct/BioGRID/HPRD) [PMID 16169070]; DNAI2 (BioGRID) [PMID 33961781]; DNALI1 (IntAct/BioGRID/HPRD) [PMID 16169070]; EEF1AKMT3 (BioGRID) [PMID 33961781]; EFTUD2 (BioGRID) [PMID 28515276]; ELSPBP1 (BioGRID) [PMID 33961781]; EP300 (BioGRID) [PMID 33742100]; FBXO6 (BioGRID) [PMID 22268729]; FBXO7 (BioGRID) [PMID 27503909]; FCHSD2 (IntAct/BioGRID) [PMID 25416956, 31515488]; FOXL1 (IntAct/BioGRID) [PMID 25609649]; FSCN1 (BioGRID) [PMID 31298480]; FYCO1 (BioGRID) [PMID 33961781]; GBF1 (BioGRID) [PMID 31519766]; GSTM3 (BioGRID) [PMID 33961781]; HDAC2 (BioGRID) [PMID 30737378]; HDAC6 (BioGRID) [PMID 33961781]; HDLBP (BioGRID) [PMID 29395067]; HIRIP3 (IntAct/HPRD) [PMID 16169070]; HNF4A (BIND) [PMID 14988562]; HNRNPCL2 (BioGRID) [PMID 33961781]; HNRNPF (BioGRID) [PMID 22863883]; HSPA5 (IntAct/BioGRID) [PMID 26496610]; HSPA8 (BioGRID) [PMID 32687490]; HSPB8 (BioGRID) [PMID 33961781].
ABCF3 interacts with INTS2 (BioGRID) [PMID 26344197]; KCTD14 (BioGRID) [PMID 33961781]; KIF14 (BioGRID) [PMID 31586073]; KLK15 (BioGRID) [PMID 33961781]; LAMTOR1 (IntAct/BioGRID/HPRD) [PMID 16169070]; LGI1 (BioGRID) [PMID 33961781]; LRRK2 (IntAct) [PMID 31046837]; MAP1A (BioGRID) [PMID 33961781]; MDFI (BioGRID) [PMID 26871637]; MID1IP1 (BioGRID) [PMID 33961781]; MOCS2 (IntAct/HPRD) [PMID 16169070]; MOV10 (BioGRID) [PMID 22658674]; MTMR3 (BioGRID) [PMID 33961781]; MTMR4 (BioGRID) [PMID 33961781]; MYC (BioGRID) [PMID 29467282]; NES (BioGRID) [PMID 33961781]; NLRP9 (BioGRID) [PMID 26344197]; NOA1 (IntAct/HPRD) [PMID 16169070]; NPAS1 (BioGRID) [PMID 33961781]; NTRK1 (BioGRID) [PMID 25921289]; NXF1 (BioGRID) [PMID 22658674]; PACSIN2 (BioGRID) [PMID 33961781]; PDE4D (BioGRID) [PMID 33961781]; PIP5KL1 (BioGRID) [PMID 33961781]; PLBD1 (BioGRID) [PMID 33961781].
ABCF3 interacts with PLEKHA4 (BioGRID) [PMID 31091453]; PLEKHG7 (BioGRID) [PMID 33961781]; PML (BioGRID) [PMID 34795231]; PPARD (BioGRID) [PMID 33961781]; PPP2R1A (IntAct/BioGRID) [PMID 26496610]; PRKN (BioGRID) [PMID 35256949, 35509820]; PSG11 (BioGRID) [PMID 33961781]; PSME3 (BioGRID) [PMID 26871637]; QKI (BioGRID) [PMID 33961781]; RAB11A (BioGRID) [PMID 37232246]; RBPMS (BioGRID) [PMID 26871637]; RFXANK (BioGRID) [PMID 33961781]; RIOK2 (BioGRID) [PMID 33961781]; RNF2 (BioGRID) [PMID 24457600]; RPS20 (BioGRID) [PMID 34079125]; RPS6KL1 (BioGRID) [PMID 33961781]; S100A6 (BioGRID) [PMID 33961781]; SAP18 (BioGRID) [PMID 33961781]; SIRT6 (BioGRID) [PMID 33961781]; SLC35E1 (IntAct/HPRD) [PMID 16169070]; SNW1 (IntAct/BioGRID) [PMID 20467437]; SPP1 (IntAct/HPRD) [PMID 16169070]; SPTB (BioGRID) [PMID 33961781]; SRRM2 (BioGRID) [PMID 16159877]; STAU1 (BioGRID) [PMID 36232890].
ABCF3 interacts with SWSAP1 (IntAct) [PMID 31665741]; TARS3 (BioGRID) [PMID 33961781]; TBPL1 (IntAct/HPRD) [PMID 16169070]; TEAD2 (IntAct/BioGRID) [PMID 25609649]; THAP1 (BioGRID) [PMID 26871637]; TIPARP (BioGRID) [PMID 35439318]; TLCD3A (BioGRID) [PMID 33961781]; TOE1 (IntAct/BioGRID/HPRD) [PMID 16169070]; TPP2 (BioGRID) [PMID 33961781]; TRIM14 (BioGRID) [PMID 29053956]; TRIM27 (IntAct/BioGRID) [PMID 21516116, 25416956, 26871637]; TRIM35 (BioGRID) [PMID 33961781]; TRIM67 (BioGRID) [PMID 36215168]; UBXN6 (BioGRID) [PMID 33961781]; UPF1 (BioGRID) [PMID 26344197]; USP32 (BioGRID) [PMID 33961781]; YPEL3 (BioGRID) [PMID 33961781]; ZBED10P (BioGRID) [PMID 33961781]; ZNRD2 (BioGRID) [PMID 33961781]; ZRANB1 (BioGRID) [PMID 35944360].